Gene list: cyproheptadine
Species: Homo sapiens
Database: Harmonizome dataset Guide to Pharmacology Chemical Ligands of Receptors
Description: The product resulting from the formal oxidative coupling of position 5 of 5H-dibenzo[a,d]cycloheptene with position 4 of 1-methylpiperidine resulting in the formation of a double bond between the two fragments. It is a sedating antihistamine with antimuscarinic and calcium-channel blocking actions. It is used (particularly as the hydrochloride sesquihydrate) for the relief of allergic conditions including rhinitis, conjunctivitis due to inhalant allergens and foods, urticaria and angioedema, and in pruritic skin disorders. Unlike other antihistamines, it is also a seratonin receptor antagonist, making it useful in conditions such as vascular headache and anorexia. (Chemical Entities of Biological Interest Ontology, CHEBI_4046)
Link: http://www.guidetopharmacology.org/GRAC/LigandDisplayForward?ligandId=277
Set type: ligand (chemical)
Association: receptor-ligand (chemical) associations by expert curation
Measurement: association by literature curation

Genes (6):
ADRA1A ADRA1B ADRA1D HRH1 HTR6 HTR7
